GO term: regulation of G1/S transition of mitotic cell cycle
Species: Homo sapiens
Database: Gene Ontology annotations
Description: Any signaling pathway that modulates the activity of a cell cycle cyclin-dependent protein kinase to modulate the switch from G1 phase to S phase of the mitotic cell cycle.
Identifier: GO:2000045
Parent terms: is a regulation of mitotic cell cycle phase transition; is a regulation of cell cycle G1/S phase transition
Regulates: regulates G1/S transition of mitotic cell cycle
Child terms with annotated genes: positive regulation of G1/S transition of mitotic cell cycle (51); negative regulation of G1/S transition of mitotic cell cycle (67)
Aspect: biological process
Evidence codes: IBA biological aspect of ancestor; IDA direct assay; IEA electronic annotation; IMP mutant phenotype; NAS non-traceable author statement

Genes annotated directly (67):
- ACTB (actin beta): involved in, NAS PMID:10778858
- ACTL6A (actin like 6A): involved in, NAS PMID:10778858
- ACTL6B (actin like 6B): involved in, NAS PMID:10778858
- AMBRA1 (autophagy and beclin 1 regulator 1): involved in, IDA PMID:25438055
- APPL1 (adaptor protein, phosphotyrosine interacting with PH domain and leucine zipper 1): involved in, IDA PMID:15016378; IEA
- APPL2 (adaptor protein, phosphotyrosine interacting with PH domain and leucine zipper 2): involved in, IDA PMID:15016378; IEA
- ARID1A (AT-rich interaction domain 1A): involved in, NAS PMID:10778858
- ARID1B (AT-rich interaction domain 1B): involved in, NAS PMID:10778858
- ARID2 (AT-rich interaction domain 2): involved in, NAS PMID:10778858
- BCL7A (BAF chromatin remodeling complex subunit BCL7A): involved in, NAS PMID:10778858
- BCL7B (BAF chromatin remodeling complex subunit BCL7B): involved in, NAS PMID:10778858
- BCL7C (BAF chromatin remodeling complex subunit BCL7C): involved in, NAS PMID:10778858
- BRD7 (bromodomain containing 7): involved in, NAS PMID:10778858
- CCND1 (cyclin D1): involved in, IEA
- CCND2 (cyclin D2): involved in, IEA
- CCNH (cyclin H): involved in, IDA PMID:23622515
- CDK7 (cyclin dependent kinase 7): involved in, IDA PMID:23622515
- CDKN1A (cyclin dependent kinase inhibitor 1A): involved in, IDA PMID:10208428; IBA
- CDKN1B (cyclin dependent kinase inhibitor 1B): involved in, IDA PMID:10208428
- CDKN2A (cyclin dependent kinase inhibitor 2A): involved in, IDA PMID:10208428; IBA; IEA
- CDKN2B (cyclin dependent kinase inhibitor 2B): involved in, IBA; IEA
- CDKN2C (cyclin dependent kinase inhibitor 2C): involved in, IDA PMID:10208428; IDA PMID:8001816; IBA
- CDKN2D (cyclin dependent kinase inhibitor 2D): involved in, IDA PMID:10208428
- DPF1 (double PHD fingers 1): involved in, NAS PMID:10778858
- DPF2 (double PHD fingers 2): involved in, NAS PMID:10778858
- DPF3 (double PHD fingers 3): involved in, NAS PMID:10778858
- E2F1 (E2F transcription factor 1): acts upstream of, IMP PMID:20224733
- ID2 (inhibitor of DNA binding 2): acts upstream of, IMP PMID:16311606
- INO80 (INO80 complex ATPase subunit): involved in, IMP PMID:20237820
- KIF14 (kinesin family member 14): involved in, IMP PMID:24854087
- KLF11 (KLF transcription factor 11): acts upstream of, IDA (part of negative regulation of cell population proliferation) PMID:21171965
- MNAT1 (MNAT1 component of CDK activating kinase): involved in, IDA PMID:23622515
- PBRM1 (polybromo 1): involved in, NAS PMID:10778858
- PHF10 (PHD finger protein 10): involved in, NAS PMID:10778858
- PKD1 (polycystin 1, transient receptor potential channel interacting): acts upstream of, IDA PMID:16311606
- PLK5 (polo like kinase 5 (inactive)): involved in, IMP PMID:21245385; IBA
- PPP2CA (protein phosphatase 2 catalytic subunit alpha): involved in, IDA PMID:25438055
- PSMA1 (proteasome 20S subunit alpha 1): involved in, NAS PMID:32935661
- PSMA2 (proteasome 20S subunit alpha 2): involved in, NAS PMID:32935661
- PSMA3 (proteasome 20S subunit alpha 3): involved in, NAS PMID:32935661
- PSMA4 (proteasome 20S subunit alpha 4): involved in, NAS PMID:32935661
- PSMA5 (proteasome 20S subunit alpha 5): involved in, NAS PMID:32935661
- PSMA6 (proteasome 20S subunit alpha 6): involved in, NAS PMID:32935661
- PSMA7 (proteasome 20S subunit alpha 7): involved in, NAS PMID:32935661
- PSMB1 (proteasome 20S subunit beta 1): involved in, NAS PMID:32935661
- PSMB2 (proteasome 20S subunit beta 2): involved in, NAS PMID:32935661
- PSMB3 (proteasome 20S subunit beta 3): involved in, NAS PMID:32935661
- PSMB4 (proteasome 20S subunit beta 4): involved in, NAS PMID:32935661
- PSMB5 (proteasome 20S subunit beta 5): involved in, NAS PMID:32935661
- PSMB6 (proteasome 20S subunit beta 6): involved in, NAS PMID:32935661
- PSMB7 (proteasome 20S subunit beta 7): involved in, NAS PMID:32935661
- PSME1 (proteasome activator subunit 1): involved in, IBA
- PSME2 (proteasome activator subunit 2): involved in, IBA
- PSME3 (proteasome activator subunit 3): involved in, NAS PMID:32935661; IBA
- PTPN6 (protein tyrosine phosphatase non-receptor type 6): involved in, IMP PMID:19838216
- SMARCA2 (SWI/SNF related BAF chromatin remodeling complex subunit ATPase 2): involved in, NAS PMID:10778858
- SMARCA4 (SWI/SNF related BAF chromatin remodeling complex subunit ATPase 4): involved in, NAS PMID:10778858
- SMARCB1 (SWI/SNF related BAF chromatin remodeling complex subunit B1): involved in, NAS PMID:10778858
- SMARCC1 (SWI/SNF related BAF chromatin remodeling complex subunit C1): involved in, NAS PMID:10778858
- SMARCC2 (SWI/SNF related BAF chromatin remodeling complex subunit C2): involved in, NAS PMID:10778858
- SMARCD1 (SWI/SNF related BAF chromatin remodeling complex subunit D1): involved in, NAS PMID:10778858
- SMARCD2 (SWI/SNF related BAF chromatin remodeling complex subunit D2): involved in, NAS PMID:10778858
- SMARCD3 (SWI/SNF related BAF chromatin remodeling complex subunit D3): involved in, NAS PMID:10778858
- SMARCE1 (SWI/SNF related BAF chromatin remodeling complex subunit E1): involved in, NAS PMID:10778858
- TCF3 (transcription factor 3): involved in, IDA PMID:11509675
- TM4SF5 (transmembrane 4 L six family member 5): involved in, IDA PMID:20399237
- TMEM14B (transmembrane protein 14B): involved in, IDA PMID:29033352

Complexes and other annotated entities (34):
- Brain-specific SWI/SNF ATP-dependent chromatin remodeling complex, ARID1A-SMARCA2 variant: involved in, NAS PMID:10778858
- Brain-specific SWI/SNF ATP-dependent chromatin remodeling complex, ARID1A-SMARCA4 variant: involved in, NAS PMID:10778858
- Brain-specific SWI/SNF ATP-dependent chromatin remodeling complex, ARID1B-SMARCA2 variant: involved in, NAS PMID:10778858
- Brain-specific SWI/SNF ATP-dependent chromatin remodeling complex, ARID1B-SMARCA4 variant: involved in, NAS PMID:10778858
- Cyclin-dependent protein kinase-activating kinase complex: involved in, IDA PMID:23622515
- Embryonic stem cell-specific SWI/SNF ATP-dependent chromatin remodeling complex: involved in, NAS PMID:10778858
- Muscle cell-specific SWI/SNF ATP-dependent chromatin remodeling complex, ACTL6A-ARID1A-SMARCA2 variant: involved in, NAS PMID:10778858
- Muscle cell-specific SWI/SNF ATP-dependent chromatin remodeling complex, ACTL6A-ARID1A-SMARCA4 variant: involved in, NAS PMID:10778858
- Muscle cell-specific SWI/SNF ATP-dependent chromatin remodeling complex, ACTL6A-ARID1B-SMARCA2 variant: involved in, NAS PMID:10778858
- Muscle cell-specific SWI/SNF ATP-dependent chromatin remodeling complex, ACTL6A-ARID1B-SMARCA4 variant: involved in, NAS PMID:10778858
- Muscle cell-specific SWI/SNF ATP-dependent chromatin remodeling complex, ACTL6B-ARID1A-SMARCA2 variant: involved in, NAS PMID:10778858
- Muscle cell-specific SWI/SNF ATP-dependent chromatin remodeling complex, ACTL6B-ARID1A-SMARCA4 variant: involved in, NAS PMID:10778858
- Muscle cell-specific SWI/SNF ATP-dependent chromatin remodeling complex, ACTL6B-ARID1B-SMARCA2 variant: involved in, NAS PMID:10778858
- Muscle cell-specific SWI/SNF ATP-dependent chromatin remodeling complex, ACTL6B-ARID1B-SMARCA4 variant: involved in, NAS PMID:10778858
- Neural progenitor-specific SWI/SNF ATP-dependent chromatin remodeling complex, ARID1A-SMARCA2 variant: involved in, NAS PMID:10778858
- Neural progenitor-specific SWI/SNF ATP-dependent chromatin remodeling complex, ARID1A-SMARCA4 variant: involved in, NAS PMID:10778858
- Neural progenitor-specific SWI/SNF ATP-dependent chromatin remodeling complex, ARID1B-SMARCA2 variant: involved in, NAS PMID:10778858
- Neural progenitor-specific SWI/SNF ATP-dependent chromatin remodeling complex, ARID1B-SMARCA4 variant: involved in, NAS PMID:10778858
- Neuron-specific SWI/SNF ATP-dependent chromatin remodeling complex, ARID1A-SMARCA2 variant: involved in, NAS PMID:10778858
- Neuron-specific SWI/SNF ATP-dependent chromatin remodeling complex, ARID1A-SMARCA4 variant: involved in, NAS PMID:10778858
- Neuron-specific SWI/SNF ATP-dependent chromatin remodeling complex, ARID1B-SMARCA2 variant: involved in, NAS PMID:10778858
- Neuron-specific SWI/SNF ATP-dependent chromatin remodeling complex, ARID1B-SMARCA4 variant: involved in, NAS PMID:10778858
- PA28-gamma double-capped 20S proteasome complex: involved in, NAS PMID:32935661
- PA28-gamma single-capped 20S proteasome complex: involved in, NAS PMID:32935661
- Polybromo-associated SWI/SNF ATP-dependent chromatin remodeling complex, ACTL6A variant: involved in, NAS PMID:10778858
- Polybromo-associated SWI/SNF ATP-dependent chromatin remodeling complex, ACTL6B variant: involved in, NAS PMID:10778858
- SWI/SNF ATP-dependent chromatin remodeling complex, ACTL6A-ARID1A-SMARCA2 variant: involved in, NAS PMID:10778858
- SWI/SNF ATP-dependent chromatin remodeling complex, ACTL6A-ARID1A-SMARCA4 variant: involved in, NAS PMID:10778858
- SWI/SNF ATP-dependent chromatin remodeling complex, ACTL6A-ARID1B-SMARCA2 variant: involved in, NAS PMID:10778858
- SWI/SNF ATP-dependent chromatin remodeling complex, ACTL6A-ARID1B-SMARCA4 variant: involved in, NAS PMID:10778858
- SWI/SNF ATP-dependent chromatin remodeling complex, ACTL6B-ARID1A-SMARCA2 variant: involved in, NAS PMID:10778858
- SWI/SNF ATP-dependent chromatin remodeling complex, ACTL6B-ARID1A-SMARCA4 variant: involved in, NAS PMID:10778858
- SWI/SNF ATP-dependent chromatin remodeling complex, ACTL6B-ARID1B-SMARCA2 variant: involved in, NAS PMID:10778858
- SWI/SNF ATP-dependent chromatin remodeling complex, ACTL6B-ARID1B-SMARCA4 variant: involved in, NAS PMID:10778858

Further genes annotated to more specific terms (109):
- ACVR1 (activin A receptor type 1)
- ADAM17 (ADAM metallopeptidase domain 17)
- ADAMTS1 (ADAM metallopeptidase with thrombospondin type 1 motif 1)
- AIF1 (allograft inflammatory factor 1)
- AKT1 (AKT serine/threonine kinase 1)
- ANKRD17 (ankyrin repeat domain 17)
- APC (APC regulator of Wnt signaling pathway)
- CACNB4 (calcium voltage-gated channel auxiliary subunit beta 4)
- CCL2 (C-C motif chemokine ligand 2)
- CCND3 (cyclin D3)
- CCNE1 (cyclin E1)
- CCNE2 (cyclin E2)
- CDC6 (cell division cycle 6)
- CDC73 (cell division cycle 73)
- CDK10 (cyclin dependent kinase 10)
- CDK2 (cyclin dependent kinase 2)
- CDK2AP2 (cyclin dependent kinase 2 associated protein 2)
- CDKN1C (cyclin dependent kinase inhibitor 1C)
- CPAP (centrosome assembly and centriole elongation protein)
- CPSF3 (cleavage and polyadenylation specific factor 3)
- CRLF3 (cytokine receptor like factor 3)
- CYP1A1 (cytochrome P450 family 1 subfamily A member 1)
- DACT1 (dishevelled binding antagonist of beta catenin 1)
- DCUN1D3 (defective in cullin neddylation 1 domain containing 3)
- DDR2 (discoidin domain receptor tyrosine kinase 2)
- DDX3X (DEAD-box helicase 3 X-linked)
- DGKZ (diacylglycerol kinase zeta)
- DLG1 (discs large MAGUK scaffold protein 1)
- E2F7 (E2F transcription factor 7)
- EGFR (epidermal growth factor receptor)
- EIF4G1 (eukaryotic translation initiation factor 4 gamma 1)
- FAM107A (family with sequence similarity 107 member A)
- FBXO31 (F-box protein 31)
- FGF10 (fibroblast growth factor 10)
- FHL1 (four and a half LIM domains 1)
- GFI1B (growth factor independent 1B transcriptional repressor)
- GPNMB (glycoprotein nmb)
- INHBA (inhibin subunit beta A)
- JADE1 (jade family PHD finger 1)
- KANK2 (KN motif and ankyrin repeat domains 2)
- KCNA5 (potassium voltage-gated channel subfamily A member 5)
- KLF4 (KLF transcription factor 4)
- KMT2E (lysine methyltransferase 2E (inactive))
- LSM10 (LSM10, U7 small nuclear RNA associated)
- LSM11 (LSM11, U7 small nuclear RNA associated)
- MBLAC1 (metallo-beta-lactamase domain containing 1)
- MIR133A1 (microRNA 133a-1)
- MIR133B (microRNA 133b)
- MIR137 (microRNA 137)
- MIR15A (microRNA 15a)
- MIR15B (microRNA 15b)
- MIR16-1 (microRNA 16-1)
- MIR193A (microRNA 193a)
- MIR208A (microRNA 208a)
- MIR214 (microRNA 214)
- MIR221 (microRNA 221)
- MIR222 (microRNA 222)
- MIR26A1 (microRNA 26a-1)
- MIR29A (microRNA 29a)
- MIR29B1 (microRNA 29b-1)
- MIR29C (microRNA 29c)
- MIR30C2 (microRNA 30c-2)
- MIR362 (microRNA 362)
- MIR372 (microRNA 372)
- MIR451A (microRNA 451a)
- MIR495 (microRNA 495)
- MIR515-1 (microRNA 515-1)
- MIR519D (microRNA 519d)
- MIR520A (microRNA 520a)
- MIR520H (microRNA 520h)
- MIR638 (microRNA 638)
- MIR892B (microRNA 892b)
- MTBP (MDM2 binding protein)
- MUC1 (mucin 1, cell surface associated)
- MYO16 (myosin XVI)
- PIM1 (Pim-1 proto-oncogene, serine/threonine kinase)
- PKD2 (polycystin 2, transient receptor potential cation channel)
- PLCB1 (phospholipase C beta 1)
- PLK3 (polo like kinase 3)
- PRKDC (protein kinase, DNA-activated, catalytic subunit)
- PRMT2 (protein arginine methyltransferase 2)
- PTEN (phosphatase and tensin homolog)
- PTENP1-AS (PTENP1 antisense RNA)
- RB1 (RB transcriptional corepressor 1)
- RBL1 (RB transcriptional corepressor like 1)
- RBL2 (RB transcriptional corepressor like 2)
- RDX (radixin)
- RFWD3 (ring finger and WD repeat domain 3)
- RGCC (regulator of cell cycle)
- RPA2 (replication protein A2)
- RPS27L (ribosomal protein S27 like)
- RPTOR (regulatory associated protein of MTOR complex 1)
- RRM1 (ribonucleotide reductase catalytic subunit M1)
- RRM2 (ribonucleotide reductase regulatory subunit M2)
- SASS6 (SAS-6 centriolar assembly protein)
- SDE2 (spliceosome associated SDE2)
- SLFN11 (schlafen family member 11)
- STIL (STIL centriolar assembly protein)
- STOX1 (storkhead box 1)
- TERT (telomerase reverse transcriptase)
- TFDP1 (transcription factor Dp-1)
- TFDP3 (transcription factor Dp family member 3)
- TP53 (tumor protein p53)
- TRIAP1 (TP53 regulated inhibitor of apoptosis 1)
- UBE2E2 (ubiquitin conjugating enzyme E2 E2)
- WAC (WW domain containing adaptor with coiled-coil)
- WEE1 (WEE1 G2 checkpoint kinase)
- ZC3H12D (zinc finger CCCH-type containing 12D)
- ZNF655 (zinc finger protein 655)
